cd1e
Homo sapiens, Harmonizome dataset GeneRIF Biological Term Annotations

CD1e molecule. This gene encodes a member of the CD1 family of transmembrane glycoproteins, which are structurally related to the major histocompatibility complex (MHC) proteins and form heterodimers with beta-2-microglobulin. The CD1 proteins mediate the presentation of primarily lipid and glycolipid antigens of self or microbial origin to T cells. The human genome contains five CD1 family genes organized in a cluster on chromosome 1. The CD1 family members are thought to differ in their cellular localization and specificity for particular lipid ligands. The protein encoded by this gene localizes within Golgi compartments, endosomes, and lysosomes, and is cleaved into a stable soluble form. The soluble form is required for the intracellular processing of some glycolipids into a form that can be presented by other CD1 family members. Many alternatively spliced transcript variants encoding different isoforms have been described. Additional transcript variants have been found; however, their biological validity has not been determined. [provided by RefSeq, Jun 2010] (NCBI Entrez Gene Database, 913)

Set type: biological term
Association: gene-biological term associations from literature-supported statements describing functions of genes
Measurement: association by literature curation

Genes (6):
CD1A, CD1B, CD1C, CD1D, CD1E, LAPTM5
